Organism: Homo sapiens
Source: Harmonizome dataset Pathway Commons Protein-Protein Interactions
Set type: interacting protein
Association: protein-protein associations from low-throughput or high-throughput protein-protein interaction data
Measurement: association by data aggregation

Genes (1410):
IRS4 RPL13AP3 RNH1 RCC1 DBN1 NUP210 CLU HACD3 FARSB SNRPA ANP32B CKAP5 EHD4 HYOU1 DAZAP1 YKT6 NPEPPS HNRNPA3 OLA1 RAB2B BACH1 CYFIP1 RBM42 XPO7 HNRNPR
RPL26 PA2G4 YWHAB NUCLEOLIN SRSF4 RUVBL2 ABL1 ENO1 LMNA TRIP11 FAM120A RBM14 DNM2 KRT7 ALDOA CSTF1 RTCB LSM6 CANX IFI16 CS ARL8B CMBL DNMT1 EEF1AKMT3
CCDC59 CAVIN1 FNTA HSP90B1 ITGAV MAPK1 NOMO2 PTMA HNRNPLL SF3B4 ACTG2 UBE2N LYPLA2 MCM6 PHB1 SPTLC1 RPL15 NXF1 TPR SNRNP200 CAPRIN1 IK CELF1 LGALS4 HNRNPH1
NHP2 HELLS PSMD12 TIMM44 NOP56 P3H1 VCAM1 SNX1 RCN1 ASF1A DDX39B KPNB1 NCAPG RPSA S100A7 NCOR1 RNMT CSTF3 PDAP1 BTF3 ASNS RPL17 EIF3C PRPF8 S100A10
SLC25A12 MARCKS UBQLN2 ZC3H15 NUP188 ARL1 SNRNP70 RFC1 SRP72 CPS1 PCBP2 POLR2A H3C15 RTRAF SENP3 YWHAQ RPL19 PTCD3 PICALM TRIM29 UBC DNAJA2 PSPC1 KIF5B RPL28
MYL4 ACTN4 TARDBP H2BC5 GLRX3 G3BP2 STX3 SRP9 YES1 CNDP2 AUH COPE NUP155 CAMSAP3 RPS3 DDX3X APOBEC3C AFDN VDAC2 PPIB COMMD5 PPP2CA PRKCSH SGPL1 RHOC
GNB1L CPNE1 PABPC4 PGK1 LONP1 PES1 EIF4A1 MRPL43 PSMA5 FDFT1 EIF5AL1 MAP1S NUP160 SNAP29 GMPS EIF4A3 CALML5 MYH9 TMED10 ATP5F1A MACF1 RPS19BP1 MZT2B KRT31 UBE2V1
CCT3 DAP3 RANBP1 IGF2BP3 STAT5B H1-10 GOLGA7 SLC25A5 FLNB POLR2I HMMR RPL4 MDH2 PEF1 FLYWCH1 RPL18A CELF2 MARK2 CCT8 HNRNPF CTNNB1 PGAM4 MYL6B PDIA3 H2AJ
PUS7L NAA15 CKAP4 SRSF1 YTHDF2 UBE2NL KRT8 PDLIM5 KANK2 CNN2 RPS17 XPOT ANXA5 PARP1 HSPA1B RPS8 CRYBG1 ACTBL2 RAB5B RARS2 NUP133 EIF3E AKAP7 PPP5C RPS19
ILF3 CCAR1 SRRT PLS3 BSG HNRNPDL HNRNPL ERLIN1 GTF2B AP2A2 ACTB NUDT21 U2AF1 TFAM RPL7A GANAB MCM5 CAMK2G BLVRB H3-3A PDHB BASP1 SLFN5 EEF1E1 WDR41
CNOT12 PRDX1 PYCR1 MRTO4 GNL3L SRSF2 EPB41 SEC13 HNRNPK RPS14 SLC25A3 H2AX LAD1 PYGB COPS5 PLCB3 CLIC5 UBQLN1 RAC3 BZW1 FEN1 QKI NARS1 ATP2A2 LGALS1
GALE PSMB5 ALDH8A1 CFL1 DDX46 HSPA8 LRRC59 SNX3 CCDC88C PSMB3 DHX9 GVINP1 TRMT112 IQGAP1 MRM1 PTPN11 VPS35 H2AC13 TOR1B DDOST NME2P1 SLC2A1 MARS1 SSB RBM27
PPP1CC CAP1 MATR3 H1-6 GSTP1 BAG2 GNB3 TRMT2A KCNAB2 SMARCA5 EIF5A2 HSPE1 HPSE ESS2 PSMG1 PFAS BZW2 CD46 SLC25A1 TRIM33 RPL26L1 EIF3A MSH2 FASN IFRD1
YWHAE PDE4DIP SNX2 EIF3D RPRD1A SELENBP1 KLF16 QARS PSMD6 TP53 PPP1R10 TAF15 MIF SET RAE1 UBE2O SKA3 ELAVL1 COMT PSMA2 RAB8B USP10 H2AC25 MYL12A RBM26
ERH RPL36 HNRNPA1 GFAP CACYBP SEPTIN7 DYNC1H1 POLD3 CHMP2A AP1G2 TFB2M CAD SCRIB NUDC ADAR PSMB1 TKFC DDX18 CALU GIPC1 PRRC2A SERBP1 DDX47 NTPCR SLC25A22
S100A8 PMVK RANBP2 UBE2L3 COQ8A SF3B3 ACTG1 SND1 RPS10 GFM1 PFKP POLD1 HNRNPC FASTKD2 RPL10A MSX1 NCLN ARF4 H2AC20 VAPA CLTB SF3B5 RPLP0 API5 ACTA1
DARS2 CFAP410 SRSF6 NAA38 ECT2 SH3GL2 AKAP5 RPA2 ALYREF TFG SNAP23 ARF6 RASAL3 SEC31A NOP58 PIK3R3 NUFIP2 DDB1 SMAP1 USO1 SEC61B MYH10 HSPA1L ACTN1 SLC25A4
H2BC12 EPN1 TIMM50 RCC2 LGALS3BP ESYT2 CAPZB POTEE STAU1 FSCN1 ATP6V1C1 NAT1 HNRNPH3 CSNK1A1 MAPK3 KRT18 RALY TRAPPC3 PLK1 SREK1 VAT1 DDX55 ZNF787 ALDH7A1 HMGA1
ATP1A1 H2BC9 COPZ1 FIS1 H2AC19 HSPD1 GCN1 ACADVL VDAC1 AP2M1 GSTK1 ECPAS SRP14 PRKAR2B NEFM TAGLN2 BUD31 RAB23 CDK5RAP2 ANXA2 PGAM1 ESYT1 NDUFA9 SRSF3 TFRC
HSP90AA1 LYPLA1 HTATSF1 MRPS27 GSK3B ATP5PB RDX APRT HBZ SOX15 ABCF1 YARS1 IPO5 HADHA YBX1 UBL5 PPIH DNAJC9 HIP1 MRPS11 ARF1 CD9 MRPS9 SFN H2AC12
MRPS34 TUBA1B LIG3 UQCRC1 RRP12 MRPS23 EIF4H HAX1 MED8 TERF1 NUP205 GRPEL1 STXBP3 POLR2H FUBP3 HK1 CLIC1 CUL2 FARSA S100A2 MED1 RPL34 CRKL PCCB GSTO1
TUBB NSRP1 DDX21 EIF3M CPSF6 UBR5 TUBA1A PSMA6 ARHGEF2 MAGED2 SRP19 KHSRP ZC3HAV1 CLNS1A EIF4G1 TXN EMD USP15 RAD50 RPL24 MYO1D AP3D1 ALDH18A1 SAFB2 H2BC17
EEF1D TOX4 POLR1C CUL3 RPS3A FCSK FH PPL H1-2 PALM2AKAP2 POLR2E TALDO1 SAR1A ARAP1 ZYX TRIM25 CTSD RECQL ACAT1 PGAM2 NIPSNAP2 SNRPD2 H2AZ2 RBM15 LSM3
AKAP9 UBA1 TUBB6 RPS16 ATP2A3 TPM1 CAND1 CALM1 KPNA2 TNPO1 IQGAP3 PRKG1 STIP1 TUFM IMMT PRDX5 COX6C ALB RPL8 RPL29 POLR2B H3-4 ARHGEF1 TUBA1C TUBB4B
ACOT13 FTO HEATR1 IER3IP1 MYO1C PRPF6 ACTR3 PRPF31 EIF3H KCTD12 LRRC47 RPS4Y1 HDLBP RPL27A MAPK13 MOV10 ARL2 RSL1D1 HDAC1 RFC3 RPS28 PFDN2 CDC23 RMDN1 HNRNPH2
HADHB SF3B2 CNOT1 H2BC7 TBK1 PFN1 TKT UBR4 ILF2 RACK1 EIF3K COLGALT1 SEC24B GPA33 EIF2S2 LSM2 WASF2 ARF5 PRMT5 CSDE1 LRRK2 PIK3R1 MAPRE1 NAPA PRKAR1B
EXOSC5 RPL11 AP3S1 PSMD3 RFC2 MTHFD2 KRT1 RIGI RAB1A XPO1 NUP107 GNB1 CSK PPID NDUFA2 ARPC4 CBX3 BYSL DLD RPS6KA1 TPM4 TPI1 TLN1 HOXA9 FLNC
HEY1 RPL36AL XRCC6 TRIM28 GLUD2 TRAP1 BCAS2 TRMT6 SUZ12 ERO1A CLPX SHMT2 EPB41L2 ARF3 ITSN2 PELP1 TOR1AIP1 HNRNPUL2 UHRF1 RPS7 XPO5 NIPSNAP1 PRC1 UPF1 PSMA3
HNRNPA2B1 EIF5A CALR PDHA1 MAP4 UBFD1 TYMS AHNAK DIAPH1 TUBA4A CNP ALDH1B1 SARS1 BROX RPLP2 MKI67 PDIA4 PRKCB PABPC1 RPL12 CSNK2B MRPS14 PTGS2 RUVBL1 CPSF2
IGF2R DDX6 RPS4X EEF1A2 SUMF2 ABCE1 MPP1 GATAD2A WNK1 MRPS31 HNRNPM SART3 CORO1B HNRNPD LSM14A YWHAZ PAFAH1B2 HIKESHI CTSH RNPC3 SIPA1 NONO PPP1CA C1orf35 PTBP3
PIK3R2 CTNND1 PRKD1 PDCD5 RAD52 TACSTD2 CBR1 RPS18 TOP2A SAMHD1 IGF2BP1 H2AC7 POLDIP3 KLC1 PYCR2 OAT GNB2 MAP2 NCBP1 RPL27 CTPS1 PNO1 YME1L1 DNAJB6 SRP68
FBL ACTA2 SNRPA1 PSMG2 RPL13 ITGA2 HBG1 MAZ ACTR1B DDX50 PRDX4 SPTBN1 PAICS SRSF5 KRT9 PSMB4 COA5 FAU TERF2 SFPQ RPL37A SUPT5H SMARCB1 PDCD10 MRPS18C
LARP4 PSMB2 YBX3 CYCS H1-4 MTHFD1L PTGES3 FERMT3 EEF1A1 SRI C1QBP BAG6 RAB5C MYO18A PLOD1 SF3A1 DDX1 HMGB1 S100A4 CTTN AIFM1 RPL14 DYNLL2 C11ORF48 PLAA
PCNA ILK HNRNPUL1 HNRNPA0 EIF3I HNRNPCL1 MCM3 ZNF768 SEPTIN9 EPRS1 EDC4 NACA BET1 IGF2BP2 TSLIG3B AP3B1 RPS2 SLC25A6 NUSAP1 GTF2I NOP53 H3C2 EIF3F LBR RPL18
HBA2 H2BC3 PABPN1 MYH14 RAB35 STRAP U2SURP CORO1C LASP1 RPS15 SLIRP COASY HSPG2 H1-1 SQOR UQCRC2 CAPZA2 MAP7D2 GLUD1 TK1 IQGAP2 EIF5 PTGR3 MLF2 RPA3
NPM1 RER1 AHSG KIDINS220 CLASP1 PCMT1 RPP38 MPO CPOX PKM RAB11A FMR1 SNRPF ARHGDIB HNRNPU RBM39 SRM SNRPB PHB2 XRN2 PRKAR1A IPO7 SRSF11 TNPO2 RPL32
ACACA DNAJB1 PSME3 RPL21 RPS24 HNRNPAB PSMD5 PAK2 PRKDC PGAM5 FGFBP1 NUP93 MSH5 DPM3 YARS2 PHGDH KHDRBS1 MYDGF RPL5 PRRC2C GAPDH PPP2R1A ATP5F1B TNRC6C EHHADH
RAP2B DDX17 DDX42 YWHAH EEF1B2 PNP COL17A1 RPS29 CD44 ERP29 NAPG PSMA4 MRPS35 HOXC9 AP2A1 DNAJA1 PRPF4 H2AC4 GDI2 FLOT1 PPA1 ATF2 IMPDH2 PSMA7 GCDH
EZR KRT2 ATP5F1C PPP1CB SLC25A13 DHX16 SLC25A11 THRAP3 VAMP8 RPS25 DHX15 NOA1 RPS9 AKAP11 CCT2 SUMO2 SF3B1 SFXN1 DHX30 NAP1L4 SNRNP35 CCT6A PDIA6 ITGA4 PUF60
S100A11 IARS1 WDR36 VPS28 DIMT1 H2BC11 MED30 H2AC6 EWSR1 NOP14 SNRPD1 ASH2L BOLA2 GTPBP4 PSMC5 HADH LDHAL6A AIMP2 SUB1 TTC9C NSUN2 SRPRB EFTUD2 CHD4 SAR1B
HK2 EIF4B RPL10 G6PD H1-5 CSNK2A1 RPLP1 BCL7C TIMM9 CLIC2 CDC42 POLR2C PRKAR2A DES RCBTB1 TFCP2 NAXE PPIA CCT4 CPSF1 YWHAG PPIF RAB10 SERPINE1 SCAP
RPA1 EIF3B RPL3 PFKL POT1 RAB15 SUMO4 H1-3 UBL4A GNAI3 RPL35A PIK3CB AHCY TCP1 MSANTD4 NDUFV2 TUBB8 IGHA1 SEPTIN2 FUS RPN1 PTGES2 SF3A2 PSMB6 SEC23B
VPS26A PPIL4 ATP6V1E1 EEF1A1P5 CUL4B RPS12 NHERF1 RPS13 SMARCA4 EIF3G KARS1 SYNCRIP CYC1 HSD17B10 PPIL1 ATP6V1A CAPZA1 RPL6 RPL38 C19orf53 DIS3 MRPS2 RBM19 SMCHD1 CHAF1A
H2BC13 MYL12B CSE1L DDX54 ITGB4 HSP90AB1 CNBP EEF1G HSPH1 HIBCH CHCHD1 ATAD3A NAT10 RPL36A PCCA U2AF2 SMAP2 SSRP1 RO60 FXR1 NUP50 SNU13 MCM4 PRMT1 CKS2
VIM ATP6V1B2 RAN EIF5B PCBP1 MRPS28 KIF2A GAR1 EIF6 COPB1 GLS RPS6 AARS1 AKR1C1 PRDX6 AIMP1 HSPA6 AK2 PRDX3 SACK1D EEF2 PGM3 PSMC6 H2BC18 RBM12
DBR1 CSTF2 AKAP8L ANXA11 HSPB1 SF1 SETD3 GTSE1 CEP55 SNRPE H2BC12L NME2 SEPTIN11 ITGA5 HSD17B4 VASP PLEC DYNC2H1 SYMPK CLTC RPS20 BUD23 WASF1 TIA1 CPSF3
MRPS6 FN1 TOPBP1 NASP RPN2 CASP10 ARPC3 MCCC2 SERPINH1 TMPO MOGS ACTR2 TUBG1 PSMC2 SART1 PDCD6 VCL PHF5A TSLIG3A SLC3A2 RAB14 RPL23A SYNE1 FKBP10 MX1
PIK3CA TRMT61A IPO4 EHD1 COPA UBE2M RPLP0P6 RPS5 AP2S1 MDN1 PUS7 THOC2 PSMD9 RPS11 HOXC8 NDUFS1 LARS1 LSM7 RPL35 RAB11B ATP5PO TOR1A GART MCCC1 HSPA9
RPL23 SUPT4H1 GINS4 XPO4 LMNB1 RTN4 RFC5 TXNDC12 MSI2 YTHDF3 YIPF1 P4HA2 LRPPRC RPL30 CCT5 STON2 DDX5 GNB4 CDK1 PDCD7 HP1BP3 EIF2S3 RPS15A CYFIP2 TF
SNRPD3 ST13 PSMD11 LCP1 MYL1 THOC1 H2BC14 RPS27 WDR77 SEC22B LARP1 LRBA NECAP2 ACSM3 GALK1 DNAJB5 MAGED1 MYBBP1A SMURF1 HSPA5 AP2B1 ANKHD1 PSMD13 NDUFA5 RARS1
RAB7A POLD2 TBC1D15 FIP1L1 RPS26 PPT1 RCN2 EIF3L AFG3L2 SSR4 PSMD2 RBMX HOXB9 RPL22 SRSF9 PI4KA AXIN1 ERLIN2 FLNA DAB2 POFUT1 UBXN1 LDHA ACSL5 CKS1B
EMG1 SEC24C RPL13A UPF2 USP39 APOE VDAC3 RAC1 VPS4A GLB1 MTHFD1 NDUFB4 RBFOX2 PPP2R2A DARS1 SF3A3 RPS23 PCM1 FLOT2 XRCC5 RPL31 MYO1B AGFG1 NOB1 STX4
COL1A1 STOM HMGB2 ANAPC10 GTPBP10 ZMAT5 POTEF SUMO3 LSM12 MTREX DNM1L KRT10 ESD COPG2 TOP1 SOD2 ACLY GP1BB PRDX2 MCM2 MTDH SEC16A ACO2 PGD RSU1
P4HB MGME1 APEX1 ZWILCH PTBP1 WDR6 SSBP1 COX5B TARS1 SUMO1 HEXA ANXA1 MMS19 MSN RAB2A ARCN1 EXOSC4 H2BC21 MYL6 ZCCHC8 H2AC1 RPL7 FKBP4 CPT1A CIRBP
MRPS18B MACROD1 UTP18 WDR48 CPSF7 BMP2K LENG1 ATXN2L TXNDC5 WDR5 LIG4 LAS1L TGM2 ABHD10 G3BP1 KRT5 RBM22 H2BC15 RABAC1 H2AC14 ACTR1A PRPF19 RNF2 TTLL12 CDK2
EPS15 VSNL1 NISCH DHX8 PAFAH1B3 MRPL13 UBE3C SNRPB2 RAC2 FUBP1 ZW10 TMX1 PKP3 H4C6 ANXA3 CKB SPTAN1 TPM3 CSNK1A1L IDI1 BCAP31 PRPS2 IGKC RBBP4 NDUFS3
RAP1B PCBP3 H2BC26 PAXIP1 APMAP EPS15L1 ITGB1 AKAP1 PTPN1 GEMIN5

Gene set: LDHB
lactate dehydrogenase B. This gene encodes an enzyme which catalyzes the reversible conversion of lactate and pyruvate, and NAD and NADH, in the glycolytic pathway. Mutations in this gene are associated with lactate dehydrogenase B deficiency. Pseudogenes have been identified on the X chromosome and on chromosome. Multiple alternatively spliced variants, encoding the same protein, have been identified. [provided by RefSeq, Mar 2010] (NCBI Entrez Gene Database, 3945)
Link: http://www.ncbi.nlm.nih.gov/gene/3945
